# hsa-miR-147a

Organism: Homo sapiens
Source: Harmonizome dataset MiRTarBase microRNA Targets
Set type: microRNA
Association: target gene-microRNA associations from low-throughput or high-throughput microRNA targeting studies
Measurement: association by data aggregation

microRNA 147a. microRNAs (miRNAs) are short (20-24 nt) non-coding RNAs that are involved in post-transcriptional regulation of gene expression in multicellular organisms by affecting both the stability and translation of mRNAs. miRNAs are transcribed by RNA polymerase II as part of capped and polyadenylated primary transcripts (pri-miRNAs) that can be either protein-coding or non-coding. The primary transcript is cleaved by the Drosha ribonuclease III enzyme to produce an approximately 70-nt stem-loop precursor miRNA (pre-miRNA), which is further cleaved by the cytoplasmic Dicer ribonuclease to generate the mature miRNA and antisense miRNA star (miRNA*) products. The mature miRNA is incorporated into a RNA-induced silencing complex (RISC), which recognizes target mRNAs through imperfect base pairing with the miRNA and most commonly results in translational inhibition or destabilization of the target mRNA. The RefSeq represents the predicted microRNA stem-loop. [provided by RefSeq, Sep 2009] (NCBI Entrez Gene Database, 406939)

Genes (2):
ACVR1C VEGFA

Link: http://mirtarbase.mbc.nctu.edu.tw/php/detail.php?mirtid=MIRT003810
